Cone photoreceptor cell, Retina
Homo sapiens, CellMarker 2.0

Cell Ontology: CL:0000287
Papers: A single-cell transcriptome atlas of the adult human retina. The EMBO journal 2019 (PMID 31436334)
Tissue: Retina
Condition: normal

Marker genes (11):
- GNAT2 (G protein subunit alpha transducin 2): experiment (PMID 31436334)
- OPN1LW (opsin 1, long wave sensitive): experiment (PMID 31436334)
- GRK7 (G protein-coupled receptor kinase 7): experiment (PMID 31436334)
- CNBG3: experiment (PMID 31436334)
- ARR3 (arrestin 3): experiment (PMID 31436334)
- GNGT2 (G protein subunit gamma transducin 2): experiment (PMID 31436334)
- THRB (thyroid hormone receptor beta): experiment (PMID 31436334)
- PDE6C (phosphodiesterase 6C): experiment (PMID 31436334)
- PDE6H (phosphodiesterase 6H): experiment (PMID 31436334)
- GUCA1C (guanylate cyclase activator 1C): experiment (PMID 31436334)
- RXRG (retinoid X receptor gamma): experiment (PMID 31436334)
